Gene set: 11423996-table1
Species: Mus musculus
Database: Enrichr library GeneSigDB
Study: PMID:11423996
Set type: gene signatures transcribed from tables of published papers
Resource: https://pubmed.ncbi.nlm.nih.gov/22110038/

Genes (71):
Ces2g, Susd6, Ablim1, AC182749.3, Ak1, Angptl2, Ankfy1, Anxa1, Apaf1, Apobec1, Ass1, Basp1, Bcl2l11, Btg1, Btg2, Calm4, Canx, Carhsp1, Ccng2, Cdcp1, Cdkn1a, Chchd5, Col19a1, Cubn, Tango2,
Ddit4, Dstn, Ei24, Epha2, Ercc5, Fas, Fcgbp, Gpn3, Gsn, Gtse1, H2ac4, Hmgcl, Hpcal1, Ift25, Lpin1, Lrpap1, Ly6a, Man2b1, Mdm2, Mst1, Notch1, Pigf, Plec, Plpbp, Pmm1,
Ptpn22, Rrm2, S100a10, S100a3, S100a4, Sat1, Sema4b, Slc25a17, Slc35e4, Slc66a3, Smim11, Tmem43, Tob1, Trp53, Tpp1, Trafd1, Tyrobp, Ulk1, Vamp2, Zfpm1, Zmat3
